Organism: Homo sapiens
Source: Gene Ontology annotations
Aspect: molecular function
Further genes annotated only to more specific terms: 685
Evidence codes: IBA biological aspect of ancestor; IDA direct assay; IEA electronic annotation; IMP mutant phenotype; TAS traceable author statement

Genes annotated directly (9):
- BCHE (butyrylcholinesterase): enables, TAS
- BKGD (beta-keto-L-gulonate decarboxylase): enables, IDA PMID:16522806; IBA
- ESD (esterase D): enables, IDA PMID:19126594; IEA
- IAH1 (isoamyl acetate hydrolyzing esterase 1 (putative)): enables, IEA; IBA
- LDAH (lipid droplet associated hydrolase): enables, IBA
- LYPLAL1 (lysophospholipase like 1): enables, IDA PMID:22052940
- PGAP1 (post-GPI attachment to proteins inositol deacylase 1): enables, TAS; IEA
- PGAP3 (post-GPI attachment to proteins phospholipase 3): enables, IMP PMID:17021251; IBA
- PLA2G7 (phospholipase A2 group VII): enables, TAS

Genes annotated directly: enables, IEA (26):
ACY3 AOAH ASPA DBR1 ENDOV ERCC5 EXO1 FAAH FAN1 FEN1 GDPD2 GDPD4 GDPD5 LIPA LIPF LIPJ LIPK LIPM LIPN NOCT NT5E PLB1 PTER TATDN1 TATDN2
TATDN3

GO term: hydrolase activity, acting on ester bonds
Catalysis of the hydrolysis of any ester bond.
Identifier: GO:0016788
Synonyms: esterase activity
Parent terms: is a hydrolase activity
Child terms with annotated genes: single-stranded DNA endonuclease activity (12); ribonuclease MRP activity (2); exonuclease activity (83); sulfuric ester hydrolase activity (17); restriction endodeoxyribonuclease activity (1); lipase activity (139); thiolester hydrolase activity (46); DNA endonuclease activity, producing 5'-phosphomonoesters (15); DNA endonuclease activity, producing 3'-phosphomonoesters (8); RNA endonuclease activity producing 5'-phosphomonoesters, hydrolytic mechanism (45); RNA endonuclease activity producing 3'-phosphomonoesters, hydrolytic mechanism (1); double-stranded RNA-specific ribonuclease activity (2); deoxyribonuclease (pyrimidine dimer) activity (2); phosphoric ester hydrolase activity (364); flap endonuclease activity (8); carboxylic ester hydrolase activity (153); N-acetyltaurine hydrolase activity (1); double-stranded DNA endonuclease activity (1)
